GO term: retrograde transport, vesicle recycling within Golgi
Species: Caenorhabditis elegans
Database: Gene Ontology annotations
Description: The retrograde movement of substances within the Golgi, mediated by COP I vesicles. Cis-Golgi vesicles are constantly moving forward through the Golgi stack by cisternal progression, eventually becoming trans-Golgi vesicles. They then selectively transport membrane and luminal proteins from the trans- to the medial-Golgi while leaving others behind in the trans-Golgi cisternae; similarly, they selectively move proteins from the medial- to the cis-Golgi.
Identifier: GO:0000301
Synonyms: retrograde (vesicle recycling within Golgi) transport
Parent terms: is a intra-Golgi vesicle-mediated transport
Aspect: biological process
Evidence codes: IBA biological aspect of ancestor

Genes annotated directly: involved in, IBA (6):
- golg-5 (Golgin-84)
- pad-1 (Protein pad-1)
- cogc-6 (Conserved oligomeric Golgi complex subunit 6)
- cogc-3 (Conserved oligomeric Golgi complex subunit 3;Conserved oligomeric Golgi complex subunit 3 C-terminal domain-containing protein)
- cogc-8 (Conserved oligomeric Golgi complex subunit 8)
- cogc-4 (Conserved oligomeric Golgi complex subunit 4)
